# tonsillitis

Organism: Homo sapiens
Source: Harmonizome dataset GeneRIF Biological Term Annotations
Set type: biological term
Association: gene-biological term associations from literature-supported statements describing functions of genes
Measurement: association by literature curation

An upper respiratory tract disease which involves inflammation of the tonsils resulting from bacterial (Group A streptococcus) and viral (Epstein-Barr virus, adenovirus) infections. Symptoms include a severe sore throat (which may be experienced as referred pain to the ears), painful/difficult swallowing, coughing, headache, myalgia (muscle aches), fever and chills. Tonsillitis is characterized by signs of red, swollen tonsils which may have a purulent exudative coating of white patches (i.e. pus). Swelling of the cheeks and neck may occur. (Human Disease Ontology, DOID_10456)

Genes (13):
GPX1, ADA, S100A7, NOS2, ICAM1, RXRB, CAT, SOD2, CX3CR1, DPP4, CASP3, NOS3, FASLG
